# Charcot-Marie-Tooth Disease, Type Ia (disorder)

Organism: Homo sapiens
Source: DisGeNET, curated associations
Class: Disease or Syndrome

Associated genes (8):
- PMP22 (peripheral myelin protein 22): score 1.00; CTD, GENOMICS_ENGLAND, UNIPROT; 17 papers
- MPZ (myelin protein zero): score 0.33; CTD; 0 papers
- HOXD10 (homeobox D10): score 0.30; CTD; 1 papers
- FIG4 (FIG4 phosphoinositide 5-phosphatase): score 0.30; CTD; 1 papers
- MORC2 (MORC family CW-type zinc finger 2): score 0.30; CTD; 1 papers
- TRPV4 (transient receptor potential cation channel subfamily V member 4): score 0.30; CTD; 1 papers
- LRSAM1 (leucine rich repeat and sterile alpha motif containing 1): score 0.30; CTD; 1 papers
- SLC25A46 (solute carrier family 25 member 46): score 0.30; CTD; 1 papers

UMLS: C0270911
